Transcription factor: TERB1 (telomere repeat binding bouquet formation protein 1)
Species: Homo sapiens
Database: ChEA3 tissue library, fibroblast
Content: genes co-expressed with the factor in samples of this tissue

Co-expressed genes (300):
KRT42P, RP11-307A17.2, IKZF3, CTB-134H23.3, PRRG4, CLEC7A, TCF23, CA6, SPN, CFAP97D1, DNAAF1, CEACAM22P, ATP1A4, YWHAQP5, LY9, NOS1, TMEM105, C2orf81, ABHD1, STMND1, SEC14L4, CABP4, MRPS17P1, MYO1F, SIDT1,
DCDC1, MDS2, CA5A, CYP2B7P, HRH4, ZNF169, DUOX1, SPATA6L, NYAP2, CTCFL, AL353898.1, TSLIG3C, SLC26A8, MEFV, C4BPB, PTPN7, IYD, FAM227A, PRR19, TM4SF19, RP1L1, SLC13A5, ANKLE1, CFAP107, MAP4K1,
GALR1, CATSPERB, NLRP12, RSPH10B, CR1, RSPH10B2, AC156455.2, RASSF6, LRMDA, NIBAN3, ARL11, CTC-281F24.3, HAMP, NFAM1, RP5-1000K24.2, TNFRSF9, CD22, ZNF793, TRPM8, ZC3H12D, CATSPERG, RP11-231P20.2, IGSF6, GYG2P1, PDE6A,
MYCBPAP, ZNF843, WDR93, SCML4, TBC1D27P, IGHVII-30-43, TLCD3B, WNT9B, FCAR, ZIM3, CCL22, CTD-2521M24.4, RP11-153M7.3, CFAP221, PDE4C, PSPN, AC110926.4, SYNE4, PRSS40A, GPR82, GGT6, TASL, TBC1D30, KCTD19, WHAMM,
FUT6, ZNF674, NOS2P3, AL365202.1, DIRAS2, TNFSF14, ATP6V0D2, FAM221A, SYTL1, HSH2D, VWA5B1, RTBDN, PLEKHD1, KIF6, HPSE, GP2, SPACA6, LILRB1, RP1-217P22.2, CPAMD8, CCDC158, RP11-515E23.1, TRIM73, VAV1, KCNA7,
CCDC88B, PYGM, ADAM29, TMEM266, GTF2IP11, FCRL2, SLFN12L, EYS, GMFG, CCNB3P1, LRRC57, CCDC200, ADGRG2, ANKRD36BP2, MYLK3, TRPM6, MKRN9P, ZNF506, RPS6KA5, ONECUT3, UNC13C, MDM4, WDR17, PNPLA1, SLC14A2,
CTB-159G17.3, SACK1F, ZNF556, IGHVII-20-3, DNAAF6, CYP1A2, ZKSCAN3, RP11-583F2.1, SFTPB, RP11-551L14.4, TRIM58, AL354828.1, VSIG1, ZNF157, PIGR, DHODH, SHISAL2A, LILRA6, AL354828.2, MRLN, RP11-809N15.3, MPV17L, KCNJ5, STAP2, NR1I3,
FRMPD3, HLA-DQB1, TMPRSS2, UBE2Q2P2, RP11-339B9.1, AMD1P4, SLC4A5, MZB1, SULT2A1, TMPRSS11BNL, ZNF785, FRRS1L, ARHGAP15, SLC25A34, CYP4F8, TCAF2, RPS6P20, NCMAP, DMBT1L1, RP11-346I3.2, FAM153B, CCDC30, SLC30A2, CRX, AGXT,
PCDHGA8, LINC03042, BNIP3P37, BNIP3P28, FCN1, AL645728.1, CCL28, SGSM1, ZNF716, GIPR, LINC02210, DGKB, BRDT, ANKRD45, ZNF345, PCDHA4, CLEC3A, IL23R, WHAMMP2, OPRD1, RNF125, ZNF713, MAGEB10, CD300LG, KCNJ14,
RP11-586D19.1, ACACB, LINC02898, FGD5P1, APOC1P1, HYAL4, LRG1, AGBL4, ESR2, RP13-198D9.4, TMEM145, SLC19A3, CFAP92, CHRNA7, ABCA13, RP11-624J6.2, SNX29P2, INGX, CDC20B, COL28A1, STRC, SLC47A2, SPATA21, ATP10B, ZNF665,
MIOX, CD84, MTCO1P25, CYP4F3, XKR5, SPACA9, WDR97, RENBP, RP11-270M14.1, KCNC2, TTC22, ZBTB8A, WBP2NL, DRAXIN, RP11-480I12.9, FAM9C, PRR23C, BCL2L15, RP11-536C10.3, NOTCH4, SLC52A1, HTR3B, PTCHD1, RASGRP3, SLC47A1,
AC016712.1, AC010287.1, RP11-74M13.4, SLC51A, CTD-2547L16.3, CCDC122, SIGLEC10, CYTH4, KIR3DX1, C6orf163, TINCR, MISO1, PBOV1, NECTIN4-AS1, ST18, KLC3, SERPINA10, KCNE1, MCF2L2, AC004824.1, AC004824.2, RP11-347J14.4, SLIRP-OT1, HTN1, SIGLEC8
